brachydactyly type A4
Rattus norvegicus, Alliance of Genome Resources disease annotations

A brachydactyly characterized by autosomal dominant inheritance of hypoplastic middle phalanges, brachymesophalangy affecting mainly the 2nd and 5th digits and congenital talipes calcaneovalgus.

Identifier: DOID:0110967
Synonyms: BDA4; brachymesophalangy 2 and 5; brachymesophalangy II and V; temtamy type brachydactyly
Parent terms: is a brachydactyly
Evidence codes: IEA electronic annotation

Associated genes (1):
- Hoxd13 (homeo box D13): implicated via orthology, IEA based on HOXD13 (Hsa)
